# paraxial mesodermal cell fate specification

Organism: Danio rerio
Source: Gene Ontology annotations
Aspect: biological process
Evidence codes: IMP mutant phenotype

The process in which a cell becomes capable of differentiating autonomously into a paraxial mesoderm cell in an environment that is neutral with respect to the developmental pathway; upon specification, the cell fate can be reversed.

Genes annotated directly (1):
- vsx1 (visual system homeobox 1 homolog, chx10-like): acts upstream of or within, IMP PMID:24296303

Identifier: GO:0048348
Parent terms: is a mesodermal cell fate specification; part of paraxial mesodermal cell fate commitment
